Organism: Homo sapiens
Source: DGIdb

Targets (25):
- ALOX15 (arachidonate 15-lipoxygenase): DTC
- MAPT (microtubule associated protein tau): DTC
- KAT2A (lysine acetyltransferase 2A): DTC
- ATXN2 (ataxin 2): DTC
- CYP2C19 (cytochrome P450 family 2 subfamily C member 19): DTC
- HTT (huntingtin): DTC
- ALOX15B (arachidonate 15-lipoxygenase type B): DTC
- CYP3A4 (cytochrome P450 family 3 subfamily A member 4): DTC
- GLS (glutaminase): DTC
- NFKB1 (nuclear factor kappa B subunit 1): DTC
- SMAD3 (SMAD family member 3): DTC
- THPO (thrombopoietin): DTC
- TP53 (tumor protein p53): DTC
- ALOX12 (arachidonate 12-lipoxygenase, 12S type): DTC
- RGS4 (regulator of G protein signaling 4): DTC
- AR (androgen receptor): DTC
- PKM (pyruvate kinase M1/2): DTC
- HSD17B10 (hydroxysteroid 17-beta dehydrogenase 10): DTC
- EHMT2 (euchromatic histone lysine methyltransferase 2): DTC
- VDR (vitamin D receptor): DTC
- PPARD (peroxisome proliferator activated receptor delta): DTC
- RGS12 (regulator of G protein signaling 12): DTC
- STAT6 (signal transducer and activator of transcription 6): DTC
- MAPK1 (mitogen-activated protein kinase 1): DTC
- CYP1A2 (cytochrome P450 family 1 subfamily A member 2): DTC

Compound: SANGUINARIUM
